Organism: Homo sapiens
Source: TransmiR v3, ChIP-seq

Level 1: binding at a predicted promoter (41):
- hsa-mir-4712
- hsa-mir-6859-2
- hsa-mir-1285-2
- hsa-mir-1302-10
- hsa-mir-3681
- hsa-mir-7-3
- hsa-mir-4485
- hsa-mir-4754
- hsa-mir-4511
- hsa-mir-6077
- hsa-mir-6132
- hsa-mir-6724-2
- hsa-mir-10394
- hsa-mir-4538
- hsa-mir-4638
- hsa-mir-4690
- hsa-mir-4477b
- hsa-mir-3155a
- hsa-mir-4539
- hsa-mir-7845
- hsa-mir-5188
- hsa-mir-642a
- hsa-mir-3143
- hsa-mir-6832
- hsa-mir-4793
- hsa-mir-10399
- hsa-mir-3675
- hsa-mir-5087
- hsa-mir-4477a
- hsa-mir-4537
- hsa-mir-3975
- hsa-mir-4507
- hsa-mir-3660
- hsa-mir-10393
- hsa-mir-4518
- hsa-mir-151a
- hsa-mir-12136
- hsa-mir-8072
- hsa-mir-492
- hsa-mir-4655
- hsa-mir-5693

Level 2: binding at a promoter supported by high-throughput data (60):
- hsa-mir-6866
- hsa-mir-3677
- hsa-mir-6805
- hsa-mir-5009
- hsa-mir-4506
- hsa-mir-3910-2
- hsa-mir-146a
- hsa-mir-5094
- hsa-mir-191
- hsa-mir-612
- hsa-mir-548aw
- hsa-mir-4666a
- hsa-mir-6877
- hsa-mir-320a
- hsa-mir-7705
- hsa-mir-632
- hsa-mir-5047
- hsa-mir-5581
- hsa-mir-6835
- hsa-mir-6793
- hsa-mir-186
- hsa-mir-581
- hsa-mir-3912
- hsa-mir-4751
- hsa-mir-1205
- hsa-mir-6878
- hsa-mir-6766
- hsa-mir-1244-1
- hsa-mir-6859-3
- hsa-mir-6514
- hsa-mir-1248
- hsa-mir-4459
- hsa-mir-6515
- hsa-mir-761
- hsa-mir-638
- hsa-mir-544b
- hsa-mir-940
- hsa-mir-548d-1
- hsa-mir-6797
- hsa-mir-4639
- hsa-mir-3064
- hsa-mir-3142
- hsa-mir-3193
- hsa-mir-4721
- hsa-mir-4748
- hsa-mir-301a
- hsa-mir-6774
- hsa-mir-1291
- hsa-mir-181b-2
- hsa-mir-3655
- hsa-mir-181a-2
- hsa-mir-454
- hsa-mir-7111
- hsa-mir-2355
- hsa-mir-3157
- hsa-mir-636
- hsa-mir-425
- hsa-mir-5088
- hsa-mir-499a
- hsa-mir-1236

Transcription factor: NFATC3 (nuclear factor of activated T cells 3)
